# PMC5815852-elife-30842-fig2-data1.xls-down To 90 Mg kg-Unnamed 1

Organism: Homo sapiens
Source: Enrichr library Rummagene signatures
Set type: gene sets mined from supplementary tables of open-access papers
Resource: https://rummagene.com/

Labelled down (111):
A1BG, AACS, ACOT1, ACOT12, ACOT2, ACSS2, ADCK5, ALAS1, ALDH3A2, ALDOC, APOA5, APRT, AQP8, ATF4, ATF5, AVPI1, CALN1, CCN2, CCND1, CD74, CHAC1, CHRNA4, CKB, CTSA, CYP2C18,
CYP2C19, CYP2C9, DCT, DDC, DDIT4, DECR1, DECR2, DNAJB1, DUSP1, ELOVL3, ELOVL5, ELOVL6, FABP5, FABP5P3, FBP1, FDPS, FGD6, FITM1, G6PC1, GALE, GAMT, GNMT, GPD2, GPR146, GSTT2,
GSTT2B, IMMP2L, INMT, KHK, LPIN1, LPIN2, LRRC24, LRTM1, MACROD1, MCM10, MFSD2A, MINDY1, MMD2, MRAP, MVD, NCEH1, NOCT, NREP, NUDT7, OAT, ORMDL3, PCSK9, PDK1, PLTP, PMVK,
PNPLA7, PPDPF, PPP1R10, PSTPIP2, QSOX1, RCAN1, RDH16, RDH5, RGS16, RHOU, RPL12, S100A10, SAA1, SAA2, SC5D, SCAP, SERPINA12, SIGMAR1, SLC25A25, SLC2A2, SLC30A10, SOCS2, SPATA2L, SPON2, SRD5A1,
STARD4, SUCNR1, SULT1C2, THRSP, TLCD2, TTC39C, TTYH2, TUBB, TUBB2B, VSIG4, ZAP70

Study: PMC5815852
